# uterine endometrium

Organism: Homo sapiens
Source: Harmonizome dataset TISSUES Curated Tissue Protein Expression Evidence Scores
Set type: tissue
Association: protein-tissue associations by integrating evidence from manual literature curation
Measurement: association by literature curation

The mucous membrane lining the uterus. (BRENDA Tissue and Enzyme Source Ontology, BTO_0001422)

Genes (118):
ABL2 ADD3 AP1AR AP4E1 APRT APTX ARHGAP30 ATG5 ATL1 ATP2C2 BAG6 BCAT1 C18orf54 CALML4 CCDC80 CHD8 COLEC11 CREBRF CRYM CSF1 CUL1 DDX21 DEPP1 DGLUCY DYNC1I2
EGLN2 EGR2 ELAPOR1 ELP3 ENO1 ENPP3 ESR2 ETS1 EXD2 FAM111A FAM169A FN1 FZD6 GIMAP6 GSTCD GYS1 HEATR6 HERC6 IDH1 ILK IPCEF1 ITGB1 LIN54 LMBRD2 LPAR6
LPCAT3 LRRC41 LRRC57 LRRTM3 MICAL2 MIGA1 MMS22L MSTO1 MTREX NAA25 NCAPG2 NIPAL3 NIPBL NR3C1 NUP188 OCIAD2 OGT OLFML2B OSBPL8 PALB2 PLCXD3 PPP1CB PRRC2A RAB5B RANBP6
RASGRP3 RGS7BP RIC8A RNF111 RNF213 RNF216 ROBO1 RPN1 RTL10 RUSC1 SACS SEC31A SELENOF SEPSECS SFRP4 SMIM15 STRA6 SYTL4 TCF12 TEAD4 TMED4 TMEM170A TMEM184B TMEM196 TMTC3
TRAF2 TRAPPC11 URGCP USP31 WLS XAF1 ZBTB20 ZC3HAV1 ZFYVE16 ZKSCAN2 ZNF280D ZNF292 ZNF30 ZNF350 ZNF43 ZNF57 ZNF667 ZRANB3
